Organism: Pseudomonas aeruginosa PAO1
Source: iModulonDB, dataset precise364
Method: independent component analysis of an RNA expression compendium
Expression variance explained: 0.15%

Member genes:
- PA2026: hypothetical protein [Function unknown]
- PA2027: hypothetical protein
- leuB (PA3118): 3-isopropylmalate dehydrogenase [Energy production and conversion]
- PA3119: hypothetical protein [Secondary metabolites biosynthesis, transport, and catabolism]
- leuD (PA3120): isopropylmalate isomerase small subunit [Amino acid transport and metabolism]
- leuC (PA3121): 3-isopropylmalate dehydratase large subunit [Amino acid transport and metabolism]
- leuA (PA3792): 2-isopropylmalate synthase [Amino acid transport and metabolism]
- PA3963a: hypothetical protein
- PA3965: transcriptional regulator [Transcription]
- ilvH (PA4695): acetolactate synthase small subunit [Amino acid transport and metabolism]
- ilvI (PA4696): acetolactate synthase 3 catalytic subunit [Coenzyme transport and metabolism]

iModulon: PrrF iModulon
Regulator: PrrF
Function: 2-Oxocarboxylic acid metabolism
Category: Amino Acid and Nucleotide Biosynthesis
Overlap with the known regulon: precision 18%, recall 100%
